# lens development in camera-type eye (GO:0002088)

Organism: Mus musculus
Source: miEAA, GO Annotations indirect mature

microRNAs (59):
- mmu-miR-1a-3p
- mmu-miR-146a-5p
- mmu-miR-324-3p
- mmu-miR-294-5p
- mmu-miR-133b-3p
- mmu-miR-181a-5p
- mmu-miR-323-5p
- mmu-miR-466k
- mmu-miR-758-3p
- mmu-miR-425-5p
- mmu-miR-466d-5p
- mmu-miR-139-5p
- mmu-miR-1199-5p
- mmu-miR-1195
- mmu-miR-669f-3p
- mmu-miR-15a-5p
- mmu-miR-1897-5p
- mmu-miR-19b-3p
- mmu-miR-122-5p
- mmu-miR-7b-5p
- mmu-miR-362-5p
- mmu-miR-466m-3p
- mmu-miR-541-5p
- mmu-miR-9-5p
- mmu-miR-291a-3p
- mmu-miR-223-3p
- mmu-miR-196a-5p
- mmu-miR-466l-5p
- mmu-miR-295-5p
- mmu-miR-590-3p
- mmu-miR-149-5p
- mmu-miR-206-3p
- mmu-miR-297a-5p
- mmu-miR-196b-5p
- mmu-let-7b-5p
- mmu-miR-3082-5p
- mmu-miR-129-5p
- mmu-miR-301b-3p
- mmu-miR-222-3p
- mmu-miR-340-5p
- mmu-miR-546
- mmu-miR-24-3p
- mmu-miR-3089-5p
- mmu-miR-743b-5p
- mmu-miR-155-5p
- mmu-miR-759
- mmu-miR-466i-5p
- mmu-miR-140-5p
- mmu-miR-7a-5p
- mmu-miR-34b-5p
- mmu-miR-709
- mmu-miR-466o-3p
- mmu-miR-876-5p
- mmu-miR-3109-3p
- mmu-miR-298-5p
- mmu-miR-5135
- mmu-miR-1894-5p
- mmu-miR-3102-5p
- mmu-miR-804
